# pyrroloquinoline quinone biosynthetic process

Organism: Pseudomonas aeruginosa PAO1
Source: Gene Ontology annotations
Aspect: biological process
Evidence codes: IEA electronic annotation

The chemical reactions and pathways resulting in the formation of the cofactor pyrroloquinoline quinone (PQQ); it is synthesized from a small peptide containing tyrosine and glutamic acid; these amino acids in the peptide are multiply cross-linked and the rest of the peptide is removed.

Genes annotated directly: involved in, IEA (6):
- pqqA (coenzyme PQQ synthesis protein A)
- pqqB (coenzyme PQQ synthesis protein B)
- pqqC (pyrroloquinoline-quinone synthase)
- pqqD (coenzyme PQQ synthesis protein D)
- pqqE (coenzyme PQQ synthesis protein E)
- pqqF (coenzyme PQQ synthesis protein F)

Identifier: GO:0018189
Synonyms: coenzyme pyrroloquinoline-quinone biosynthesis; coenzyme pyrroloquinoline-quinone biosynthetic process; PQQ biosynthesis; PQQ biosynthetic process; pyrroloquinoline quinone anabolism; pyrroloquinoline quinone biosynthesis
Parent terms: is a ketone biosynthetic process; is a tricarboxylic acid biosynthetic process
